microRNA set: amyloid-beta binding (GO:0001540)
Species: Homo sapiens
Database: miEAA, GO Annotations indirect mature

microRNAs (1019):
hsa-miR-193a-3p, hsa-miR-27a-3p, hsa-miR-2681-5p, hsa-miR-203b-3p, hsa-miR-4681, hsa-miR-99a-5p, hsa-miR-8073, hsa-miR-3663-5p, hsa-miR-650, hsa-miR-6809-3p, hsa-miR-3187-3p, hsa-miR-4716-5p, hsa-miR-4786-5p, hsa-miR-6845-3p, hsa-miR-15b-5p, hsa-miR-567, hsa-miR-301a-5p, hsa-miR-30c-2-3p, hsa-miR-373-5p, hsa-miR-485-5p, hsa-miR-2113, hsa-miR-1976, hsa-miR-6811-5p, hsa-miR-6840-3p, hsa-miR-26a-5p,
hsa-miR-3935, hsa-miR-4775, hsa-miR-363-5p, hsa-miR-520f-3p, hsa-miR-3941, hsa-miR-4662a-3p, hsa-miR-939-5p, hsa-miR-509-5p, hsa-miR-373-3p, hsa-miR-7844-5p, hsa-miR-4485-5p, hsa-miR-3617-5p, hsa-miR-7110-5p, hsa-miR-670-3p, hsa-miR-922, hsa-miR-378h, hsa-miR-571, hsa-miR-637, hsa-miR-6763-5p, hsa-miR-7153-3p, hsa-miR-4446-3p, hsa-miR-130a-3p, hsa-miR-4458, hsa-miR-93-5p, hsa-miR-5586-3p,
hsa-miR-642a-3p, hsa-miR-877-3p, hsa-miR-548ax, hsa-miR-6780b-3p, hsa-miR-93-3p, hsa-miR-6076, hsa-miR-3158-3p, hsa-miR-548ah-5p, hsa-miR-500a-5p, hsa-miR-377-5p, hsa-miR-3124-3p, hsa-miR-323a-5p, hsa-miR-4722-5p, hsa-miR-20b-5p, hsa-miR-3667-3p, hsa-miR-6504-3p, hsa-miR-4254, hsa-miR-3665, hsa-miR-3666, hsa-miR-7110-3p, hsa-miR-372-5p, hsa-miR-135b-5p, hsa-miR-5003-5p, hsa-miR-548aj-5p, hsa-miR-3662,
hsa-miR-7106-5p, hsa-miR-4667-5p, hsa-miR-4286, hsa-miR-324-5p, hsa-miR-126-3p, hsa-miR-1343-5p, hsa-miR-3158-5p, hsa-miR-6516-3p, hsa-miR-299-5p, hsa-miR-5009-5p, hsa-miR-6858-5p, hsa-miR-5006-3p, hsa-miR-192-3p, hsa-miR-548bb-3p, hsa-miR-8081, hsa-miR-493-3p, hsa-miR-8062, hsa-miR-4756-5p, hsa-miR-6866-3p, hsa-miR-490-3p, hsa-miR-197-5p, hsa-miR-5007-3p, hsa-miR-216a-5p, hsa-miR-4693-3p, hsa-miR-3661,
hsa-miR-2392, hsa-miR-3140-5p, hsa-miR-6883-5p, hsa-miR-524-5p, hsa-miR-941, hsa-miR-378f, hsa-miR-4714-3p, hsa-miR-135a-5p, hsa-miR-6716-5p, hsa-miR-6795-3p, hsa-miR-6130, hsa-miR-5589-3p, hsa-miR-1260a, hsa-miR-376a-3p, hsa-miR-1304-5p, hsa-miR-132-3p, hsa-miR-3132, hsa-miR-17-3p, hsa-miR-3148, hsa-miR-4703-5p, hsa-miR-4506, hsa-miR-4804-3p, hsa-miR-630, hsa-miR-1247-3p, hsa-miR-3065-5p,
hsa-miR-6754-5p, hsa-miR-24-3p, hsa-miR-455-5p, hsa-miR-144-3p, hsa-miR-7155-5p, hsa-let-7a-3p, hsa-miR-1275, hsa-miR-6767-3p, hsa-miR-6769b-3p, hsa-miR-7855-5p, hsa-miR-122-5p, hsa-miR-4727-5p, hsa-miR-3685, hsa-miR-212-3p, hsa-miR-1827, hsa-miR-6798-5p, hsa-miR-520d-3p, hsa-miR-216b-5p, hsa-miR-5189-3p, hsa-miR-4435, hsa-miR-5584-5p, hsa-miR-4443, hsa-miR-6745, hsa-miR-4751, hsa-miR-143-5p,
hsa-miR-765, hsa-miR-3690, hsa-miR-588, hsa-miR-29a-3p, hsa-miR-520g-3p, hsa-miR-5010-3p, hsa-miR-4531, hsa-miR-200a-3p, hsa-miR-6742-3p, hsa-miR-7156-3p, hsa-miR-92b-3p, hsa-miR-6838-5p, hsa-miR-5011-5p, hsa-miR-152-3p, hsa-miR-30b-3p, hsa-miR-4736, hsa-miR-124-5p, hsa-miR-330-5p, hsa-miR-2355-5p, hsa-miR-27b-3p, hsa-miR-6771-5p, hsa-miR-615-3p, hsa-miR-296-5p, hsa-miR-148a-3p, hsa-miR-1238-3p,
hsa-miR-4728-5p, hsa-miR-510-3p, hsa-miR-1271-3p, hsa-miR-515-5p, hsa-miR-22-5p, hsa-miR-4441, hsa-miR-370-3p, hsa-miR-4288, hsa-miR-378e, hsa-miR-3937, hsa-miR-519e-5p, hsa-miR-181b-5p, hsa-miR-4757-5p, hsa-miR-6889-5p, hsa-miR-7154-3p, hsa-miR-7704, hsa-miR-6870-5p, hsa-miR-8064, hsa-miR-7-2-3p, hsa-miR-30e-3p, hsa-miR-519d-5p, hsa-miR-4309, hsa-miR-26b-3p, hsa-miR-1185-2-3p, hsa-miR-6793-3p,
hsa-miR-376c-3p, hsa-miR-378b, hsa-miR-2467-3p, hsa-miR-548d-3p, hsa-miR-503-3p, hsa-miR-647, hsa-miR-1267, hsa-miR-4482-5p, hsa-miR-1470, hsa-miR-4784, hsa-miR-1255b-5p, hsa-miR-4638-5p, hsa-miR-635, hsa-miR-548x-5p, hsa-miR-4442, hsa-miR-3130-5p, hsa-miR-3605-5p, hsa-miR-6732-5p, hsa-miR-6826-5p, hsa-miR-6765-3p, hsa-miR-186-5p, hsa-miR-6848-3p, hsa-miR-4428, hsa-miR-7703, hsa-miR-6779-5p,
hsa-miR-146b-5p, hsa-miR-4723-3p, hsa-miR-548az-5p, hsa-miR-4780, hsa-miR-6083, hsa-miR-6799-5p, hsa-miR-7108-3p, hsa-miR-30e-5p, hsa-miR-3689b-3p, hsa-miR-455-3p, hsa-miR-30b-5p, hsa-let-7f-2-3p, hsa-miR-5011-3p, hsa-miR-3978, hsa-miR-6131, hsa-miR-7109-5p, hsa-miR-1304-3p, hsa-miR-3123, hsa-miR-369-3p, hsa-miR-190a-3p, hsa-miR-4268, hsa-miR-4673, hsa-miR-143-3p, hsa-miR-150-5p, hsa-miR-659-3p,
hsa-miR-548f-5p, hsa-miR-1914-5p, hsa-miR-499b-3p, hsa-miR-548b-3p, hsa-miR-6836-5p, hsa-miR-7162-3p, hsa-miR-18a-3p, hsa-miR-7-1-3p, hsa-miR-5698, hsa-miR-4325, hsa-miR-19a-3p, hsa-miR-384, hsa-miR-6849-3p, hsa-miR-4738-3p, hsa-miR-4661-3p, hsa-miR-3133, hsa-miR-1231, hsa-miR-8052, hsa-miR-6816-5p, hsa-miR-892a, hsa-miR-6752-5p, hsa-miR-205-5p, hsa-miR-128-3p, hsa-miR-6832-3p, hsa-miR-6891-5p,
hsa-miR-767-5p, hsa-miR-1199-5p, hsa-miR-6777-5p, hsa-miR-3689a-3p, hsa-miR-338-5p, hsa-miR-20b-3p, hsa-miR-3199, hsa-let-7i-5p, hsa-miR-3914, hsa-miR-5186, hsa-miR-1184, hsa-miR-595, hsa-miR-6721-5p, hsa-miR-1295b-5p, hsa-miR-382-5p, hsa-miR-4739, hsa-miR-1185-5p, hsa-miR-4539, hsa-miR-3659, hsa-miR-4505, hsa-miR-5585-3p, hsa-let-7a-5p, hsa-miR-7851-3p, hsa-miR-3130-3p, hsa-miR-548n,
hsa-miR-620, hsa-miR-10a-5p, hsa-miR-4454, hsa-miR-7113-3p, hsa-miR-1207-5p, hsa-miR-3613-3p, hsa-miR-5001-3p, hsa-miR-21-5p, hsa-miR-3921, hsa-miR-642b-3p, hsa-miR-4644, hsa-miR-1284, hsa-miR-3973, hsa-miR-195-5p, hsa-miR-6873-3p, hsa-miR-3913-5p, hsa-miR-608, hsa-miR-454-3p, hsa-miR-7111-5p, hsa-miR-7977, hsa-miR-298, hsa-miR-4789-5p, hsa-miR-203a-3p, hsa-miR-8055, hsa-miR-339-5p,
hsa-miR-499a-3p, hsa-miR-383-3p, hsa-miR-3679-5p, hsa-miR-7-5p, hsa-miR-149-3p, hsa-miR-4705, hsa-miR-4488, hsa-let-7d-5p, hsa-miR-603, hsa-miR-1297, hsa-miR-4796-3p, hsa-miR-98-5p, hsa-miR-519b-3p, hsa-miR-320b, hsa-miR-450a-1-3p, hsa-miR-4734, hsa-miR-1277-5p, hsa-miR-129-2-3p, hsa-miR-514b-5p, hsa-miR-3936, hsa-miR-6817-5p, hsa-miR-30a-3p, hsa-miR-3121-5p, hsa-let-7g-5p, hsa-miR-1229-5p,
hsa-miR-4694-3p, hsa-miR-6833-3p, hsa-miR-202-3p, hsa-miR-1265, hsa-miR-4424, hsa-miR-6755-3p, hsa-miR-6884-5p, hsa-miR-4691-3p, hsa-miR-3611, hsa-miR-4257, hsa-miR-127-5p, hsa-miR-6731-5p, hsa-miR-130b-5p, hsa-miR-6868-5p, hsa-miR-2861, hsa-miR-106a-5p, hsa-miR-1283, hsa-miR-92a-3p, hsa-miR-6751-5p, hsa-miR-129-1-3p, hsa-miR-6787-3p, hsa-miR-6774-5p, hsa-miR-3175, hsa-miR-4651, hsa-miR-494-5p,
hsa-miR-892c-5p, hsa-miR-125b-5p, hsa-miR-125a-3p, hsa-miR-8060, hsa-miR-2467-5p, hsa-miR-5010-5p, hsa-miR-4251, hsa-miR-6747-3p, hsa-miR-25-5p, hsa-miR-4708-3p, hsa-miR-203a-5p, hsa-miR-4716-3p, hsa-miR-4303, hsa-miR-548h-3p, hsa-miR-371a-5p, hsa-miR-6885-3p, hsa-miR-5787, hsa-miR-1224-3p, hsa-miR-6751-3p, hsa-miR-4740-3p, hsa-miR-4781-3p, hsa-miR-6511b-5p, hsa-miR-616-5p, hsa-miR-4698, hsa-miR-103a-3p,
hsa-miR-92a-2-5p, hsa-miR-30a-5p, hsa-miR-432-5p, hsa-miR-6127, hsa-miR-655-5p, hsa-miR-423-5p, hsa-miR-6846-5p, hsa-miR-656-3p, hsa-miR-891b, hsa-miR-3614-3p, hsa-miR-155-5p, hsa-miR-4697-5p, hsa-miR-6752-3p, hsa-miR-6782-5p, hsa-miR-597-5p, hsa-miR-431-5p, hsa-miR-3658, hsa-miR-3186-3p, hsa-miR-7152-5p, hsa-miR-3911, hsa-miR-520c-3p, hsa-miR-4270, hsa-miR-6499-3p, hsa-miR-4701-5p, hsa-miR-4722-3p,
hsa-miR-1276, hsa-miR-4525, hsa-miR-29a-5p, hsa-miR-519c-3p, hsa-miR-5196-5p, hsa-miR-1286, hsa-miR-676-5p, hsa-miR-4438, hsa-miR-302d-3p, hsa-miR-378a-5p, hsa-miR-483-3p, hsa-miR-8059, hsa-miR-145-5p, hsa-miR-146a-5p, hsa-miR-23b-3p, hsa-miR-605-5p, hsa-miR-4713-5p, hsa-miR-25-3p, hsa-miR-4293, hsa-let-7e-5p, hsa-miR-136-5p, hsa-miR-1307-3p, hsa-miR-4691-5p, hsa-miR-32-3p, hsa-miR-501-5p,
hsa-miR-141-3p, hsa-miR-890, hsa-miR-199a-3p, hsa-miR-550b-2-5p, hsa-miR-188-5p, hsa-miR-6791-3p, hsa-miR-1-3p, hsa-miR-5571-3p, hsa-miR-3180-3p, hsa-miR-3163, hsa-miR-497-5p, hsa-miR-410-5p, hsa-let-7c-5p, hsa-miR-1289, hsa-miR-4769-3p, hsa-miR-6792-3p, hsa-miR-3190-5p, hsa-miR-1229-3p, hsa-miR-6826-3p, hsa-miR-1273h-5p, hsa-miR-4284, hsa-miR-95-5p, hsa-miR-558, hsa-miR-5004-3p, hsa-miR-4266,
hsa-miR-365b-5p, hsa-miR-3116, hsa-miR-196a-3p, hsa-miR-4766-5p, hsa-miR-361-5p, hsa-miR-20a-5p, hsa-miR-30d-5p, hsa-miR-3121-3p, hsa-miR-7151-3p, hsa-miR-889-3p, hsa-miR-218-5p, hsa-miR-5584-3p, hsa-miR-6741-5p, hsa-miR-541-3p, hsa-miR-4667-3p, hsa-miR-3689c, hsa-miR-4433a-3p, hsa-miR-6785-5p, hsa-miR-3160-5p, hsa-miR-6801-3p, hsa-miR-1910-3p, hsa-miR-935, hsa-miR-1908-5p, hsa-miR-8077, hsa-miR-6722-3p,
hsa-miR-4653-5p, hsa-miR-4306, hsa-miR-6516-5p, hsa-miR-4271, hsa-miR-100-5p, hsa-miR-1179, hsa-miR-627-3p, hsa-miR-221-5p, hsa-miR-574-5p, hsa-miR-342-3p, hsa-miR-2114-5p, hsa-miR-4803, hsa-miR-379-3p, hsa-miR-4645-5p, hsa-miR-498-5p, hsa-miR-1228-3p, hsa-miR-4295, hsa-miR-4731-5p, hsa-miR-4529-5p, hsa-miR-181d-5p, hsa-miR-4291, hsa-miR-148b-3p, hsa-miR-101-5p, hsa-miR-410-3p, hsa-miR-6824-3p,
hsa-miR-323b-5p, hsa-miR-422a, hsa-miR-6741-3p, hsa-miR-6810-3p, hsa-miR-5704, hsa-miR-3920, hsa-miR-6133, hsa-miR-4640-5p, hsa-miR-1972, hsa-miR-365a-5p, hsa-miR-4279, hsa-miR-802, hsa-miR-663a, hsa-miR-130b-3p, hsa-miR-4733-3p, hsa-miR-5695, hsa-miR-6510-5p, hsa-miR-3154, hsa-miR-6744-5p, hsa-miR-3074-5p, hsa-miR-17-5p, hsa-miR-487b-5p, hsa-miR-4471, hsa-miR-6894-5p, hsa-miR-147a,
hsa-miR-23c, hsa-miR-29c-3p, hsa-miR-600, hsa-miR-5692c, hsa-miR-4795-5p, hsa-miR-377-3p, hsa-miR-3150b-3p, hsa-miR-33a-3p, hsa-miR-6831-5p, hsa-miR-3927-3p, hsa-miR-5583-5p, hsa-miR-409-3p, hsa-miR-942-3p, hsa-miR-4668-5p, hsa-miR-3680-5p, hsa-miR-346, hsa-miR-3934-3p, hsa-miR-6507-3p, hsa-miR-181d-3p, hsa-miR-6727-3p, hsa-miR-5692b, hsa-miR-371b-5p, hsa-miR-328-3p, hsa-miR-6502-3p, hsa-miR-153-5p,
hsa-miR-592, hsa-miR-6764-3p, hsa-miR-3196, hsa-miR-105-5p, hsa-miR-411-5p, hsa-miR-211-5p, hsa-miR-297, hsa-miR-7154-5p, hsa-miR-185-5p, hsa-miR-1185-1-3p, hsa-miR-548aw, hsa-miR-9-5p, hsa-miR-6859-5p, hsa-miR-3150a-3p, hsa-miR-6821-3p, hsa-miR-449b-3p, hsa-miR-6818-3p, hsa-miR-4446-5p, hsa-miR-4687-3p, hsa-miR-1295a, hsa-miR-1253, hsa-miR-873-3p, hsa-miR-5699-5p, hsa-miR-7113-5p, hsa-miR-6778-3p,
hsa-miR-1912-3p, hsa-miR-137-3p, hsa-miR-6788-5p, hsa-miR-300, hsa-miR-222-5p, hsa-miR-6776-5p, hsa-miR-3179, hsa-miR-6766-5p, hsa-miR-6744-3p, hsa-miR-5581-5p, hsa-miR-1244, hsa-miR-6792-5p, hsa-miR-3185, hsa-miR-3180-5p, hsa-miR-4510, hsa-miR-1233-5p, hsa-miR-542-3p, hsa-miR-4708-5p, hsa-miR-3202, hsa-miR-197-3p, hsa-miR-1909-3p, hsa-miR-770-5p, hsa-miR-3155a, hsa-miR-302e, hsa-miR-335-5p,
hsa-miR-6842-3p, hsa-miR-4717-5p, hsa-miR-4659b-3p, hsa-miR-10b-5p, hsa-miR-484, hsa-miR-651-3p, hsa-miR-3672, hsa-miR-487a-5p, hsa-miR-4275, hsa-miR-1248, hsa-miR-140-5p, hsa-miR-5195-3p, hsa-miR-1249-3p, hsa-miR-1252-5p, hsa-miR-362-3p, hsa-miR-520d-5p, hsa-miR-6778-5p, hsa-miR-32-5p, hsa-miR-744-5p, hsa-miR-23a-5p, hsa-miR-9500, hsa-miR-6828-3p, hsa-miR-148a-5p, hsa-miR-4472, hsa-miR-3156-3p,
hsa-miR-548t-5p, hsa-miR-4533, hsa-miR-6866-5p, hsa-miR-7515, hsa-miR-3681-5p, hsa-miR-4477a, hsa-miR-3183, hsa-miR-526b-3p, hsa-miR-301b-3p, hsa-miR-6832-5p, hsa-miR-6823-5p, hsa-miR-296-3p, hsa-miR-106b-5p, hsa-miR-320a-3p, hsa-miR-5692a, hsa-miR-1303, hsa-miR-4760-5p, hsa-miR-1260b, hsa-miR-7106-3p, hsa-miR-6790-5p, hsa-miR-640, hsa-miR-3915, hsa-miR-4487, hsa-miR-520b-3p, hsa-miR-4723-5p,
hsa-miR-8063, hsa-miR-375-3p, hsa-miR-301b-5p, hsa-miR-450b-5p, hsa-miR-4710, hsa-miR-421, hsa-miR-6887-3p, hsa-miR-425-5p, hsa-miR-5190, hsa-miR-5590-3p, hsa-miR-4495, hsa-miR-188-3p, hsa-miR-1249-5p, hsa-miR-3529-3p, hsa-miR-130a-5p, hsa-miR-1270, hsa-miR-1255a, hsa-miR-4665-5p, hsa-miR-6511a-5p, hsa-miR-5681a, hsa-miR-5192, hsa-miR-4700-5p, hsa-miR-6513-3p, hsa-miR-5680, hsa-miR-4770,
hsa-miR-4297, hsa-let-7f-1-3p, hsa-miR-1305, hsa-miR-4436b-5p, hsa-miR-4504, hsa-miR-4763-3p, hsa-miR-653-5p, hsa-miR-181a-2-3p, hsa-miR-513c-5p, hsa-miR-527, hsa-miR-4259, hsa-miR-302a-3p, hsa-miR-186-3p, hsa-miR-3916, hsa-miR-3663-3p, hsa-miR-4658, hsa-miR-625-5p, hsa-miR-331-3p, hsa-miR-7974, hsa-miR-6895-5p, hsa-miR-7150, hsa-miR-378c, hsa-miR-4668-3p, hsa-miR-432-3p, hsa-miR-8061,
hsa-miR-4483, hsa-miR-1293, hsa-miR-26b-5p, hsa-miR-378a-3p, hsa-miR-4694-5p, hsa-miR-4749-5p, hsa-miR-495-5p, hsa-miR-8079, hsa-miR-4781-5p, hsa-miR-8053, hsa-miR-661, hsa-miR-3152-3p, hsa-miR-539-5p, hsa-miR-381-3p, hsa-miR-3934-5p, hsa-miR-223-5p, hsa-miR-545-3p, hsa-miR-6736-3p, hsa-miR-302a-5p, hsa-miR-632, hsa-miR-877-5p, hsa-miR-6814-5p, hsa-miR-6086, hsa-miR-6836-3p, hsa-miR-4301,
hsa-miR-6872-3p, hsa-miR-374a-5p, hsa-miR-4762-5p, hsa-miR-5094, hsa-miR-3160-3p, hsa-miR-3138, hsa-miR-4294, hsa-miR-6858-3p, hsa-miR-6749-3p, hsa-miR-142-5p, hsa-miR-149-5p, hsa-miR-490-5p, hsa-miR-4666a-3p, hsa-miR-3125, hsa-miR-3191-5p, hsa-miR-7161-3p, hsa-miR-6895-3p, hsa-miR-326, hsa-miR-3129-3p, hsa-miR-623, hsa-miR-3942-5p, hsa-miR-657, hsa-miR-15a-3p, hsa-miR-6803-5p, hsa-miR-1205,
hsa-miR-6804-3p, hsa-miR-1237-5p, hsa-miR-580-3p, hsa-miR-3679-3p, hsa-miR-4706, hsa-miR-216a-3p, hsa-miR-3180, hsa-miR-335-3p, hsa-miR-644a, hsa-miR-18b-5p, hsa-miR-4447, hsa-miR-3198, hsa-miR-548s, hsa-miR-205-3p, hsa-miR-3928-3p, hsa-miR-548at-5p, hsa-miR-5582-3p, hsa-miR-6817-3p, hsa-miR-6797-3p, hsa-miR-532-3p, hsa-miR-4427, hsa-miR-654-5p, hsa-miR-181c-5p, hsa-miR-505-3p, hsa-miR-146a-3p,
hsa-miR-3671, hsa-miR-133a-3p, hsa-miR-4747-5p, hsa-miR-6746-5p, hsa-miR-98-3p, hsa-miR-6129, hsa-miR-3173-3p, hsa-miR-520e-3p, hsa-miR-4418, hsa-miR-525-5p, hsa-miR-6825-5p, hsa-miR-8485, hsa-miR-4789-3p, hsa-miR-210-5p, hsa-miR-520a-3p, hsa-miR-2277-3p, hsa-miR-5588-3p, hsa-miR-4267, hsa-miR-4755-3p, hsa-miR-5088-5p, hsa-miR-204-5p, hsa-miR-199a-5p, hsa-miR-16-5p, hsa-miR-4779, hsa-miR-5700,
hsa-miR-6756-5p, hsa-miR-4468, hsa-miR-8072, hsa-miR-4469, hsa-miR-4486, hsa-miR-23a-3p, hsa-miR-631, hsa-miR-15b-3p, hsa-miR-642b-5p, hsa-miR-607, hsa-miR-6088, hsa-miR-4755-5p, hsa-miR-6722-5p, hsa-miR-6734-3p, hsa-miR-3184-3p, hsa-miR-4726-5p, hsa-miR-7975, hsa-let-7b-3p, hsa-miR-4725-3p, hsa-miR-4742-3p, hsa-miR-6848-5p, hsa-miR-6797-5p, hsa-miR-7160-5p, hsa-miR-378i, hsa-miR-6780a-5p,
hsa-miR-4659a-3p, hsa-miR-4728-3p, hsa-miR-937-5p, hsa-miR-548ao-5p, hsa-miR-519d-3p, hsa-miR-5739, hsa-let-7b-5p, hsa-miR-138-2-3p, hsa-miR-548z, hsa-miR-593-3p, hsa-miR-5088-3p, hsa-miR-4753-3p, hsa-miR-3919, hsa-miR-3678-3p, hsa-miR-7159-5p, hsa-miR-5087, hsa-miR-8089, hsa-miR-519a-3p, hsa-miR-767-3p, hsa-miR-154-5p, hsa-miR-636, hsa-miR-6849-5p, hsa-miR-8058, hsa-miR-506-5p, hsa-miR-3913-3p,
hsa-miR-4465, hsa-miR-3681-3p, hsa-miR-4712-5p, hsa-miR-6515-3p, hsa-miR-4760-3p, hsa-miR-3155b, hsa-miR-6869-5p, hsa-miR-320e, hsa-miR-550a-5p, hsa-miR-887-5p, hsa-miR-511-3p, hsa-miR-6893-3p, hsa-miR-374b-5p, hsa-miR-187-5p, hsa-miR-3925-5p, hsa-miR-583, hsa-miR-924, hsa-miR-30d-3p, hsa-miR-302b-3p, hsa-miR-125b-1-3p, hsa-miR-6843-3p, hsa-miR-4798-3p, hsa-miR-3609, hsa-miR-548c-3p, hsa-miR-4276,
hsa-miR-1468-3p, hsa-miR-29b-3p, hsa-miR-1321, hsa-miR-520h, hsa-miR-6867-5p, hsa-miR-518c-5p, hsa-miR-6818-5p, hsa-miR-6864-3p, hsa-miR-4277, hsa-miR-411-3p, hsa-miR-6807-5p, hsa-miR-4768-3p, hsa-miR-30c-5p, hsa-miR-4735-5p, hsa-miR-138-1-3p, hsa-miR-6890-3p, hsa-miR-1245a, hsa-miR-548g-3p, hsa-miR-6806-5p, hsa-miR-641, hsa-miR-3135b, hsa-miR-31-3p, hsa-miR-1200, hsa-miR-2116-3p, hsa-miR-873-5p,
hsa-miR-1252-3p, hsa-miR-5196-3p, hsa-miR-3612, hsa-miR-6501-3p, hsa-miR-6794-5p, hsa-miR-10b-3p, hsa-miR-372-3p, hsa-miR-30c-1-3p, hsa-miR-541-5p, hsa-miR-4670-3p, hsa-let-7f-5p, hsa-miR-526b-5p, hsa-miR-665, hsa-miR-5688, hsa-miR-301a-3p, hsa-miR-6077, hsa-miR-19b-3p, hsa-miR-6132, hsa-miR-329-3p, hsa-miR-194-5p, hsa-miR-1228-5p, hsa-miR-374c-5p, hsa-miR-4663, hsa-miR-4262, hsa-miR-302c-3p,
hsa-miR-4536-5p, hsa-miR-3122, hsa-miR-6844, hsa-miR-6513-5p, hsa-miR-655-3p, hsa-miR-495-3p, hsa-miR-18a-5p, hsa-miR-6790-3p, hsa-miR-577, hsa-miR-424-5p, hsa-miR-4735-3p, hsa-miR-764, hsa-miR-548g-5p, hsa-miR-4307, hsa-miR-181a-5p, hsa-miR-942-5p, hsa-miR-3942-3p, hsa-miR-4762-3p, hsa-miR-3960, hsa-miR-193b-3p, hsa-miR-3664-3p, hsa-miR-3174, hsa-miR-1224-5p, hsa-miR-215-5p, hsa-miR-448,
hsa-miR-4695-5p, hsa-miR-4768-5p, hsa-miR-378d, hsa-miR-107, hsa-miR-34a-5p, hsa-miR-5702, hsa-miR-4720-3p, hsa-miR-548ac, hsa-miR-649, hsa-miR-619-3p, hsa-miR-140-3p, hsa-miR-3691-3p, hsa-miR-550a-3-5p, hsa-miR-15a-5p, hsa-miR-520a-5p, hsa-miR-6829-3p, hsa-miR-3194-5p, hsa-miR-6878-3p, hsa-miR-6780b-5p, hsa-miR-518a-5p, hsa-miR-6800-3p, hsa-miR-4500, hsa-miR-3924, hsa-miR-4638-3p, hsa-miR-4719,
hsa-miR-1911-3p, hsa-miR-2276-3p, hsa-miR-192-5p, hsa-miR-1251-3p, hsa-miR-212-5p, hsa-miR-6770-5p, hsa-miR-4689, hsa-miR-509-3-5p, hsa-miR-101-3p, hsa-miR-124-3p, hsa-miR-3621, hsa-miR-8085, hsa-miR-496, hsa-miR-210-3p, hsa-miR-4709-5p, hsa-miR-1292-5p, hsa-miR-181b-2-3p, hsa-miR-6842-5p, hsa-miR-23b-5p
